# glycerol-3-phosphate biosynthetic process (GO:0046167)

Organism: Drosophila melanogaster
Source: FlyEnrichr library GO Biological Process GeneRIF Predicted zscore
Set type: genes predicted for the term from their co-expression with genes already linked to it

Genes (112):
ACC, Acer, Acsl, Actn, Adh, AkhR, Alas, Aldh, Amph, anchor, Apoltp, betaTub97EF, bgm, CG6178, CLIP-190, cry, CrzR, Cyt-b5, D2hgdh, speck, daw, Desat1, Dif, DNaseII, eas,
Efr, Eno, Est-6, Esyt2, fbl, Fhos, fln, Fmo-2, fon, foxo, Gba1b, Gk1, glob1, Gnmt, Gpdh1, Gpo1, gzl, HDAC6, Hnf4, Idgf2, Idgf4, Idh, if, Indy, Iris,
Irk2, IscU, Lip4, Lpin, LpR1, Lsd-1, mAcon1, Marf, Men, Mfe2, Mhc, mino, Mlp84B, mlt, modSP, Mpc1, Mtpbeta, mxt, nec, Nep4, Nha1, Nha2, Npl4, Oda, Pdxk,
PGRP-LC, Pink1, pug, pyd3, RFeSP, Rim2, sals, Sap-r, SCOT, Scsalpha1, SdhB, SecCl, SERCA, sesB, Sesn, smp-30, Sod1, SPE, Spn42Dd, Strn-Mlck, svp, t, Tg, Thor, tn,
Tps1, Treh, tsl, up, v, Vha55, wat, wdp, whd, wupA, Zasp52, Zasp66
